Organism: Aspergillus nidulans FGSC A4
Source: Gene Ontology annotations
Aspect: cellular component
Evidence codes: IBA biological aspect of ancestor

Genes annotated directly (2):
- ANIA_10702 (putative protein kinase C substrate): part of, IBA
- ANIA_11054 (glucan 1,3-alpha-glucosidase ROT2): part of, IBA

GO term: glucosidase II complex
A heterodimeric complex that catalyzes the trimming of glucose residues from N-linked core glycans on newly synthesized glycoproteins.
Identifier: GO:0017177
Parent terms: is a endoplasmic reticulum protein-containing complex; is a glucosidase complex
